# regulation of retinal ganglion cell axon guidance (GO:0090259)

Organism: Danio rerio
Source: FishEnrichr library GO Biological Process GeneRIF Predicted zscore
Set type: genes predicted for the term from their co-expression with genes already linked to it

Genes (71):
inhbaa lum fgfr2 egf myo1cb rasl11b fgfr3 pdgfrb ahr2 slc4a2a klf6a atp1a1a.5 mmp14a stab2 slc26a6l1 clu abcc6a col1a1b ltbp3 aqp3a lrp2a igfbp3 rbp4 maoa shha
col18a1a ihhb gli2a ren net1 sparc sdc2 smad1 mmp2 hspg2 creb3l2 ptges sfrp5 eng tcf21 cav1 ccdc80 itgb1a hbaa1 enpp2 col1a1a wls cxcl18b gas6 cyp26b1
ndr1 boc entpd5a fosab foxc1b slit3 adgrg6 jag1b hnf1ba cavin1b yap1 sox4a bmp3 shhb atoh8 quob id2a slc5a12 slc12a3 crabp2a mmp14b
